Organism: Mus musculus
Source: Alliance of Genome Resources disease annotations
Evidence codes: IEA electronic annotation

Associated genes (1):
- Mutyh (mutY DNA glycosylase): implicated via orthology, IEA based on MUTYH (Hsa)

Disease: familial adenomatous polyposis 2
A familial adenomatous polyposis that has material basis in homozygous or compound heterozygous mutation in the MUTYH gene on chromosome 1p34.
Identifier: DOID:0080410
Synonyms: Colorectal Adenomatous Polyposis, Autosomal Recessive; FAP2; multiple colorectal adenomas, autosomal recessive; mutyh-associated polyposis; MUTYH-related attenuated familial adenomatous polyposis; MUTYH-related attenuated familial polyposis coli
Parent terms: is a familial adenomatous polyposis; is a autosomal recessive disease
